# proteasome core complex

Organism: Dictyostelium discoideum
Source: Gene Ontology annotations
Aspect: cellular component
Evidence codes: IEA electronic annotation

A multisubunit barrel shaped endoprotease complex, which is the core of the proteasome complex.

Genes annotated directly: part of, IEA (16):
- DDB_G0269282 (hypothetical protein)
- psmA1 (20S proteasome subunit C2)
- psmA2 (20S proteasome subunit alpha-2)
- psmA3 (20S proteasome subunit C8)
- psmA4 (20S proteasome subunit alpha-4)
- psmA5 (20S proteasome subunit alpha-5)
- psmA6 (20S proteasome subunit alpha-6)
- psmA7 (20S proteasome subunit alpha-7)
- psmB1 (20S proteasome subunit beta-1)
- psmB2 (20S proteasome subunit beta-2)
- psmB3 (20S proteasome subunit beta-3)
- psmB4-1 (20S proteasome subunit beta-4)
- psmB4-2 (20S proteasome subunit alpha-4)
- psmB5 (20S proteasome subunit beta-5)
- psmB6 (20S proteasome subunit beta-6)
- psmB7 (20S proteasome subunit beta-7)

Identifier: GO:0005839
Synonyms: macropain
Parent terms: is a intracellular protein-containing complex; is a catalytic complex; part of proteasome complex
Child terms with annotated genes: proteasome core complex, alpha-subunit complex (7); proteasome core complex, beta-subunit complex (8)
